microRNA set: SMAD2/3 MH2 Domain Mutants in Cancer
Species: Homo sapiens
Database: miEAA, miRPathDB Reactome mature

microRNAs (14):
hsa-miR-125a-5p hsa-miR-145-5p hsa-miR-146a-5p hsa-miR-15b-5p hsa-miR-18a-5p hsa-miR-199a-5p hsa-miR-200a-3p hsa-miR-203a-3p hsa-miR-205-5p hsa-miR-27a-3p hsa-miR-27b-3p hsa-miR-323a-3p hsa-miR-6072 hsa-miR-6891-3p
